Set: SKIN
Species: Homo sapiens
Database: Enrichr library TISSUES Experimental 2025
Set type: genes or proteins expressed in a tissue or cell type
Resource: https://tissues.jensenlab.org/Search

Genes (1303):
A2ML1, AADACL2, ABCD4, ABCF1, ABCG5, ABHD1, ABI3BP, ABR, ABRA, ACAD11, ACAD9, ACKR1, ACO2, ACP5, ADAM15, ADGRF4, ADGRG4, ADGRG6, ADIG, ADM2, AGBL2, AGO4, AGRP, AK3, AKAP1,
AKAP17A, AKT1S1, AKT2, ALG2, ALG3, ALLC, ALYREF, AMOTL1, AMT, AMY2B, ANAPC16, ANGPTL6, ANKH, ANKLE2, ANKRA2, ANKRD11, ANKRD13A, ANKRD17, ANKRD20A1, ANKRD28, ANKRD30A, ANKRD33B, ANKRD34B, ANKS4B, ANP32B,
ANP32E, ANTXR1, ANXA9, AP1M1, AP1M2, AP2M1, AP3D1, AP3M1, AP5Z1, APBB3, APOD, AQP3, AQP9, ARAF, ARF3, ARFGAP2, ARHGAP5, ARHGEF19, ARHGEF28, ARHGEF38, ARIH2, ARL4A, ARMC8, ARRDC3, ASIC2,
ASXL1, ATG4B, ATIC, ATP5F1A, ATP6V0A1, ATP6V0B, ATP6V1D, B4GALNT3, B4GALT3, BABAM1, BABAM2, BAG5, BAIAP2L2, BARHL1, BCAS4, BCKDHA, BEGAIN, BICC1, BICDL1, BICDL2, BIRC7, BLM, BMP1, BNIPL, BRDT,
BRIP1, BSCL2, BTBD2, BTBD8, BUD23, C1QL2, C1QL3, C1QTNF2, C2CD4B, C4BPB, CA2, CA7, CABLES1, CACNA1E, CACNB3, CACNG1, CACNG5, CALHM3, CALM2, CALML3, CAMK2N2, CAMSAP3, CAPN6, CARD14, CARD8,
CASP14, CATSPERB, CATSPERQ, CBY1, CCDC12, CCDC124, CCDC172, CCDC184, CCDC3, CCDC50, CCDC6, CCDC89, CCL19, CCL21, CCN5, CCNB1IP1, CCNG2, CCNH, CCNL2, CCNT2, CCR3, CD207, CD248, CD52, CDC25C,
CDC42BPB, CDCA7, CDCA7L, CDH12, CDH4, CDH9, CDHR1, CDRT4, CDSN, CEBPB, CECR2, CELSR1, CEP57, CEPT1, CES5A, CFAP157, CFAP298, CGREF1, CHCHD2, CHCHD7, CHFR, CHIC2, CHMP2A, CHP2, CHRAC1,
CIAO1, CINP, CIRBP, CIRSR, CITED1, CITED2, CKB, CKMT1B, CKS1B, CLIC1, CLIP4, CLN6, CLPTM1, CLPTM1L, CMIP, CMTM2, CNBP, CNN2, CNOT11, CNOT12, CNTD1, CNTF, CNTROB, COG5, COL11A1,
COL12A1, COL20A1, COL4A5, COMMD4, COMMD6, COMMD7, COPG1, COPG2, COPS3, CORO1C, COX7A2, COX7B, COX7C, COX8A, COXFA4L2, CPEB2, CPM, CPNE1, CPSF1, CPVL, CRABP1, CRABP2, CREBBP, CREBZF, CRELD1,
CRIM1, CRIP2, CRYBA2, CS, CSDC2, CSNK1D, CSRNP3, CTC1, CTDSPL, CTXN1, CUEDC2, CUL9, CWC25, CXCL16, CYB5B, CYB5R2, CYFIP1, CYP26B1, CYP2R1, CYP3A5, CYP4B1, CYP4F12, CYSRT1, CYTH1, DAPL1,
DAXX, DCAF11, DCAF15, DCAKD, DCC, DCD, DCHS2, DCT, DCXR, DDAH2, DDX23, DDX39B, DDX41, DEFB131A, DEGS2, DENND4B, DGAT2, DGCR8, DGLUCY, DHCR24, DHCR7, DHH, DHRS2, DHRS4L2, DIP2A,
DIRAS2, DISP3, DLG1, DLX2, DLX4, DMRTA2, DNAH10, DNAJC21, DNASE2, DPF2, DPH6, DPPA2, DPT, DR1, DRD1, DRG2, DROSHA, DTD1, DTWD1, DUOX1, DUSP14, DUSP15, DUSP4, DUSP7, DYNLL1,
DYNLL2, ECM1, EDAR, EEF1D, EEF2, EFCAB10, EFCAB3, EFL1, EGLN1, EHMT1, EIF2S3B, EIF3CL, EIF3J, EIF3K, EIF4A2, EIF4A3, ELAC2, ELAVL1, ELOVL4, EMB, EMC4, EMC9, EML3, EMP3, ENAH,
ENDOU, ENG, EPB41, EPHA10, EPS8L2, ERCC5, ERLN, ERMP1, ERP29, ESRP2, ETNK1, EXOC7, EXOSC10, EXPH5, FABP4, FAM133A, FAM186A, FAM204A, FAM219B, FAM227A, FAM234A, FAM76B, FAM78B, FAM9B, FAN1,
FARSA, FAT2, FBXL18, FBXL6, FBXO25, FBXO3, FBXO42, FBXW4, FCRLA, FERMT1, FGF11, FGFBP1, FGL1, FHL5, FIBP, FIGN, FKBP5, FLACC1, FLG, FLOT1, FN1, FOSL1, FOXD3, FRMPD4, FRS3,
FSCB, FSIP2, FSTL1, FXYD5, FYTTD1, FZD6, FZD9, GABARAP, GABRA2, GABRP, GAMT, GARIN1B, GARIN6, GAS1, GAS2L1, GATA4, GATB, GBA2, GDF15, GEMIN4, GFUS, GJA1, GJB3, GJB4, GJC3,
GJD4, GLT6D1, GLTP, GLYATL2, GLYR1, GM2A, GNA11, GNB2, GNG11, GNL2, GOLGA8A, GOLPH3L, GON4L, GORASP1, GPAA1, GPR135, GPR139, GPR157, GPR160, GPR173, GPR31, GPR87, GPRIN1, GPS1, GPS2,
GRHL3, GRK2, GRK7, GRM5, GRSF1, GSC2, GSE1, GSTO1, GSTT2B, GTF2H2C, GTF2H4, GTF3C5, GUCY2F, GVQW3, H1-1, H1-3, H1-4, H2AP, H3-3B, H3-4, H3C13, H3C7, HACL2, HADH, HAL,
HARS1, HAUS7, HBA2, HDAC11, HDAC7, HDGF, HDX, HEATR9, HERC1, HEXA, HEY2, HINT2, HINT3, HLA-A, HLA-B, HLA-C, HLA-DQA1, HLA-DRB1, HLA-DRB3, HLA-DRB5, HLA-E, HLF, HMG20B, HMGB1, HMGN4,
HNRNPA1, HNRNPA2B1, HNRNPF, HNRNPH2, HNRNPK, HSF1, HSP90AA1, HSPB8, HTR1D, HTR1F, ICA1, IDH3A, IDS, IER3, IFITM2, IFITM3, IGFL2, IGSF22, IGSF8, IKBKG, IL10RB, IL1A, IL1RAPL1, IL1RN, IL2,
IL20RB, IL22RA1, IL36RN, IL4I1, IL7R, ILF2, ILKAP, INKA1, INO80B, INTS8, IP6K2, IQCJ, IRAK1BP1, ITGA11, ITPA, ITPRIPL1, ITPRIPL2, ITSN2, IVL, IZUMO3, JDP2, JMJD8, KANK1, KANSL2, KATNBL1,
KCNE5, KCNJ10, KCNJ15, KCNJ8, KCNK7, KDELR1, KDM2B, KDM3B, KDM4C, KDM6B, KHNYN, KIAA1549, KIAA2013, KIF14, KIF25, KIFC2, KLF13, KLF3, KLF4, KLF8, KLHL21, KLHL31, KLHL36, KLK8, KLRG2,
KMT5A, KNTC1, KRCC1, KRI1, KRT1, KRT10, KRT2, KRT24, KRT36, KRT37, KRT38, KRT40, KRT5, KRT6B, KRT6C, KRT82, KRT83, KRTCAP2, KRTDAP, KSR1, KXD1, LAMA5, LAMC1, LAMP5, LAMTOR4,
LARGE2, LBX2, LCE2A, LCE2B, LCE2C, LCE2D, LCE3D, LDLRAD4, LGALS1, LGALS7B, LGSN, LHFPL3, LHX1, LHX2, LHX6, LIN28A, LKAAEAR1, LLGL2, LMAN2, LMF2, LNP1, LOC102724023, LOXL4, LPAR6, LPIN3,
LRPPRC, LRRC26, LRRC41, LRRC43, LRRC73, LRRC74A, LTB4R, LTO1, LUC7L, LY6E, LY6G5B, LYPD1, LYPD5, LYPLA2, LYZ, MACROD1, MAGEA3, MAGEA6, MAGEC2, MALT1, MANSC1, MAP3K4, MAPK8IP1, MARCHF10, MCF2,
MCHR1, MCIDAS, MCM3AP, MCM5, MCTS1, MCUR1, MED11, MED14, MED15, MED23, MED24, MED25, MED4, MEGF10, MELTF, MEN1, MERTK, METTL21C, METTL23, MFAP4, MFSD1, MFSD11, MICB, MICOS10, MIF4GD,
MKX, MLLT10, MLLT6, MMP1, MMP10, MMP12, MN1, MOB3A, MOCS2, MOGS, MORC3, MORF4L2, MOV10, MPP7, MPPE1, MRGPRE, MROH2A, MRPL12, MRPL16, MRPL39, MRPL4, MRPL42, MRPL43, MRPS27, MS4A14,
MS4A3, MSMP, MT1E, MT1G, MT1X, MTA2, MTCH1, MTERF2, MTERF4, MTPN, MTURN, MTUS2, MUC15, MYCL, MYL6, MYL6B, MYO1D, NAA38, NACA, NCAPH2, NCOA5, NDRG1, NDST2, NDUFA6, NDUFS1,
NDUFS7, NDUFS8, NECAP1, NELFA, NELFB, NELFCD, NEURL1, NFIX, NFYB, NFYC, NGDN, NHERF4, NINJ1, NIPAL2, NLRC5, NLRP1, NLRP4, NMNAT2, NMRK1, NMT1, NODAL, NOL11, NONO, NOP58, NOTCH2,
NPIPA2, NPIPA5, NPIPA8, NPIPA9, NPM1, NQO2, NR2C1, NR2F1, NR5A2, NSFL1C, NSMCE2, NSUN2, NT5DC3, NT5DC4, NTN3, NTNG2, NUDC, NUMA1, NUP210L, NWD1, OAZ2, OBP2A, OGA, OLFML3, OR1Q1,
OR4C3, OR4X2, OR51G1, ORAI1, ORAI2, ORMDL1, ORMDL2, ORMDL3, OSGEP, OSTC, OTUD6A, OVOL1, OXCT2, OXLD1, PABPC1L, PADI3, PAFAH1B1, PAICS, PALMD, PAMR1, PAPLN, PAX6, PCBP1, PCDHA6, PCDHB1,
PCDHB12, PCGF3, PCIF1, PCMTD1, PCMTD2, PCNT, PCSK4, PDCD6IP, PDP2, PDZK1IP1, PDZRN4, PEG10, PES1, PEX19, PEX5, PGLYRP3, PHACTR3, PHAX, PHB1, PHF14, PHF2, PHF5A, PHKG2, PHYKPL, PI3,
PIAS1, PIEZO1, PIGG, PIH1D2, PIK3C2B, PIK3R2, PKP3, PLA2G5, PLA2G6, PLBD1, PLCH2, PLD4, PLEKHB1, PLEKHB2, PLEKHG3, PLEKHH1, PLP1, PLRG1, PLSCR5, PLVAP, PLXDC2, PLXNA3, PNKP, PNMA3, PNN,
POLD2, POLD4, POLE, POLR2C, POLR2E, POLR2H, POLRMT, POP7, POU3F1, POU3F4, PPEF2, PPIB, PPID, PPIE, PPIF, PPM1G, PPP1R14C, PPP1R16A, PPP1R3E, PPP1R8, PPP2R2C, PPP2R3A, PPP2R3B, PQBP1, PRDM8,
PREPL, PRG2, PRMT8, PROKR2, PROM2, PRP4K, PRPF31, PRR15L, PRR7, PRRX1, PRSS8, PRTG, PSMB8, PSME3, PSME4, PTBP3, PTCHD4, PTGES, PTGS1, PTPN12, PTPN2, PTPRS, PTPRZ1, PURG, PWP1,
PXT1, PYGB, PYGO2, QPCT, RAB13, RAB24, RAB38, RAB40C, RAB43, RAB7A, RAET1E, RALGAPA2, RALY, RANGAP1, RAP1B, RAPGEF1, RAPGEF2, RAPGEFL1, RASGRF2, RBFA, RBM10, RBM14-RBM4, RBM34, RBMX, RBPMS,
RCC2, RCE1, RDH11, RDH12, RER1, RFC2, RGL2, RGMB, RHBDF1, RHBDL1, RHCG, RHEX, RHOV, RIC3, RLN3, RMDN1, RMP64, RNASEK, RND3, RNF150, RNF185, RNF5, RNFT1, RNPC3, RNPEP,
RPL10A, RPL10L, RPL13A, RPL22, RPL22L1, RPL23, RPL27, RPL29, RPL3, RPL31, RPL32, RPL35, RPL35A, RPL36, RPL36A, RPL37, RPL37A, RPL39, RPL6, RPL7L1, RPLP1, RPS12, RPS13, RPS15A, RPS16,
RPS18, RPS19, RPS2, RPS21, RPS25, RPS27, RPS27L, RPS3, RPS3A, RPS4X, RPS5, RPS7, RPSA, RSPH14, RSU1, RTF1, RTF2, RTL8A, RTL8C, RTN4, RUVBL2, S100A5, S100A7, S100A7A, S100Z,
SACK1G, SAMD14, SAMD4B, SAP30BP, SART3, SAT2, SAXO5, SCAMP4, SCAPER, SCARB2, SCCPDH, SCN2B, SCTR, SCUBE3, SCYL1, SDR16C5, SECISBP2, SELENBP1, SELENOI, SELENON, SELENOO, SEMA3C, SENP7, SEPHS2, SERF1A,
SERF2, SERGEF, SERPINA12, SERPINB3, SERPINF1, SESN1, SF3A2, SF3A3, SF3B2, SF3B4, SFI1, SFRP2, SGO1, SGTA, SH2B1, SH3KBP1, SIDT2, SIRAL2, SIX4, SLAMF9, SLC12A9, SLC16A10, SLC17A3, SLC1A4, SLC20A2,
SLC22A24, SLC25A39, SLC25A5, SLC25A6, SLC29A2, SLC2A11, SLC31A2, SLC35A1, SLC35A4, SLC35B2, SLC35F6, SLC35H1, SLC39A9, SLC41A2, SLC44A1, SLC45A2, SLC47A1, SLC4A9, SLC5A7, SLC6A7, SLC6A9, SLC71A1, SLITRK5, SLK, SMAD1,
SMARCA4, SMARCAD1, SMARCD3, SMIM19, SMNDC1, SMOC1, SMTNL1, SMYD2, SNAI1, SNCG, SNRNP35, SNRNP40, SNRPN, SNURF, SNX19, SNX21, SNX24, SNX3, SOWAHB, SOX21, SOX8, SPATA17, SPATA9, SPINT2, SPNS2,
SPRR2B, SPRR2D, SPRR2E, SPRR2G, SPTBN2, SPTSSA, SPTSSB, SPX, SREBF1, SRGAP1, SRI, SRP14, SRPRA, SSBP1, SSBP2, SSBP3, SSMEM1, SSNA1, ST7L, STC2, STK25, STRN4, STX8, SUCLG2, SUGP1,
SURF4, SWAP70, SYMPK, SYNCRIP, SYPL2, SYT5, SYT8, TAF1C, TAGLN2, TARDBP, TAS1R1, TASOR, TBC1D17, TBCD, TBL3, TBX10, TCEA3, TDG, TDP2, TEDC2, TENT2, TESC, TESK1, TEX13B, TEX15,
TFAP2A, TGFBI, TGM5, TGM6, THBD, THBS3, THEM5, TIA1, TIAL1, TIMM10, TINAG, TLCD3A, TLE4, TLR9, TLX3, TM2D1, TMC2, TMCO1, TMEM106C, TMEM14C, TMEM167A, TMEM167B, TMEM175, TMEM179B, TMEM182,
TMEM184A, TMEM185A, TMEM200A, TMEM233, TMEM256, TMEM50A, TMEM54, TMEM63A, TMEM80, TMEM9, TMOD3, TMSB10, TNFRSF25, TNFSF18, TNFSF4, TOB1, TOM1, TOMM6, TOMM7, TOP1MT, TPM3, TPT1, TRA2A, TRABD, TRAP1,
TRAPPC1, TRAPPC2L, TRIM25, TRIM29, TRIM55, TRIM67, TRIP10, TRIT1, TRMT13, TRPA1, TRPM4, TRPM6, TSC22D1, TSNARE1, TSPAN16, TSPAN32, TSPAN4, TSPAN5, TSR3, TTBK1, TTC17, TTC39C, TTL, TTLL6, TTLL7,
TULP2, TUT1, TVP23A, TXLNA, TXNDC15, TYRO3, U2AF1L4, UACA, UBE2A, UBE2H, UBE2J2, UBE2L5, UBE2U, UBE3B, UBQLN4, UBTD1, UBXN4, UCN3, UCP3, ULK1, UNC50, UQCRB, USF1, USP15, USP19,
USP21, USP22, USP3, USP36, USP39, USP44, UTP6, UTS2B, VAC14, VANGL2, VARS1, VASH2, VASP, VEGFB, VHL, VMO1, VPS13D, VPS29, VPS52, VRTN, VSIG10L, VSIR, VSNL1, VSTM5, VSX2,
WAPL, WBP2NL, WDFY2, WDR70, WFDC12, WNK1, WNT3, WNT4, XAF1, XRN2, YBX1, YIF1A, YIPF3, ZBTB10, ZBTB7B, ZBTB7C, ZBTB8A, ZC2HC1A, ZC3H14, ZCCHC8, ZCWPW2, ZDHHC16, ZDHHC18, ZER1, ZFHX4,
ZFP36, ZFP36L2, ZG16B, ZHX1, ZMPSTE24, ZNF121, ZNF165, ZNF185, ZNF233, ZNF260, ZNF273, ZNF280A, ZNF302, ZNF335, ZNF395, ZNF410, ZNF431, ZNF474, ZNF618, ZNF66, ZNF709, ZNF792, ZNF80, ZNF875, ZRANB3,
ZSCAN18, ZSCAN20, ZZZ3
